Organism: Rattus norvegicus
Source: Alliance of Genome Resources disease annotations
Evidence codes: IEA electronic annotation

Associated genes (5):
- Hbb-b1 (hemoglobin, beta adult major chain): implicated via orthology, IEA based on HBB (Hsa)
- Hbbl1 (hemoglobin subunit beta like 1): implicated via orthology, IEA based on HBB (Hsa)
- Hbb-bt (hemoglobin, beta adult t chain): implicated via orthology, IEA based on HBB (Hsa)
- Hbe2 (hemoglobin, epsilon 2): implicated via orthology, IEA based on HBG1 (Hsa), HBG2 (Hsa)
- Hbg1 (hemoglobin subunit gamma 1): implicated via orthology, IEA based on HBG1 (Hsa), HBG2 (Hsa)

Disease: delta beta-thalassemia
A beta thalassemia that is characterized by decreased or absent synthesis of both the delta- and beta-globin chains, which leads to a compensatory increase in fetal gamma-chain synthesis. This disorder results in a microcytic anemia that is clinically mild.
Identifier: DOID:0080773
Synonyms: delta/beta thalessemia; DELTA-PLUS-THALASSEMIA
Parent terms: is a autosomal dominant disease; is a beta thalassemia; is a Delta-Thalassemia
